# alpha-sialidase activity

Organism: Sus scrofa
Source: Gene Ontology annotations
Aspect: molecular function
Evidence codes: IEA electronic annotation

Catalysis of the hydrolysis of alpha-glycosidic linkages in oligo- or poly(sialic) acids.

Genes annotated directly (1):
- NEU3 (neuraminidase 3): enables, IEA

Further genes annotated to more specific terms (3):
NEU1, NEU2, NEU4

Identifier: GO:0016997
Parent terms: is a hydrolase activity, hydrolyzing O-glycosyl compounds
Child terms with annotated genes: exo-alpha-sialidase activity (4)
